Orbital Pseudotumor
Homo sapiens, DisGeNET, all sources

UMLS: C0085270
Class: Disease or Syndrome

Score below 0.1, mostly text-mined (6):
- KNTC1 (kinetochore associated 1)
- MS4A1 (membrane spanning 4-domains A1)
- CDK1 (cyclin dependent kinase 1)
- MME (membrane metalloendopeptidase)
- POLD1 (DNA polymerase delta 1, catalytic subunit)
- KRT20 (keratin 20)
